Organism: Homo sapiens
Source: Human Phenotype Ontology gene annotations

Genes with this phenotype in their diseases (6):
- ASL (argininosuccinate lyase): Argininosuccinic aciduria (ORPHA:23, frequent); argininosuccinic aciduria (OMIM:207900)
- ASS1 (argininosuccinate synthase 1): citrullinemia type I (OMIM:215700)
- CA5A (carbonic anhydrase 5A): hyperammonemic encephalopathy due to carbonic anhydrase VA deficiency (OMIM:615751, 2/4)
- CPS1 (carbamoyl-phosphate synthase 1): carbamoyl phosphate synthetase I deficiency disease (OMIM:237300)
- OTC (ornithine transcarbamylase): Ornithine transcarbamylase deficiency (ORPHA:664, frequent); ornithine carbamoyltransferase deficiency (OMIM:311250)
- SLC25A15 (solute carrier family 25 member 15): Hyperornithinemia-hyperammonemia-homocitrullinuria syndrome (ORPHA:415, occasional)

Phenotype: Respiratory alkalosis
Alkalosis due to excess loss of carbon dioxide from the body.
Identifier: HP:0001950
Parent terms: is a Alkalosis
